Set: aco2
Species: Homo sapiens
Database: Harmonizome dataset GeneRIF Biological Term Annotations
Description: aconitase 2, mitochondrial. The protein encoded by this gene belongs to the aconitase/IPM isomerase family. It is an enzyme that catalyzes the interconversion of citrate to isocitrate via cis-aconitate in the second step of the TCA cycle. This protein is encoded in the nucleus and functions in the mitochondrion. It was found to be one of the mitochondrial matrix proteins that are preferentially degraded by the serine protease 15(PRSS15), also known as Lon protease, after oxidative modification. [provided by RefSeq, Jul 2008] (NCBI Entrez Gene Database, 50)
Set type: biological term
Association: gene-biological term associations from literature-supported statements describing functions of genes
Measurement: association by literature curation

Genes (2):
ACO2 OGG1
